# Epithelial cell, Carotid artery

Organism: Homo sapiens
Source: CellMarker 2.0
Tissue: Carotid artery
Condition: normal

Marker genes (1):
- PECAM1 (platelet and endothelial cell adhesion molecule 1): reported as CD31; experiment (PMID 31605122)

Cell Ontology: CL:0000066
Papers: Down-regulated RGS5 by genetic variants impairs endothelial cell function and contributes to coronary artery disease. Cardiovascular research 2019 (PMID 31605122)
